5'-(N(7)-methylguanosine 5'-triphospho)-[mRNA] hydrolase activity
Rattus norvegicus, Gene Ontology annotations

Catalysis of the reaction: a 5'-end (N7-methyl 5'-triphosphoguanosine)-ribonucleoside in mRNA + H2O = a 5'-end phospho-ribonucleoside in mRNA + N7-methyl-GDP + H+.

Identifier: GO:0140933
Synonyms: m(7)GpppN-mRNA hydrolase activity
Parent terms: is a pyrophosphatase activity
Aspect: molecular function
Evidence codes: IEA electronic annotation; ISO sequence orthology; ISS sequence or structural similarity

Genes annotated directly (2):
- Dcp1b (decapping mRNA 1B): enables, IEA
- Nudt3 (nudix hydrolase 3): enables, IEA; ISS; ISO

Genes annotated directly: enables, IEA; ISO (4):
- Dcp1a (decapping mRNA 1A)
- Nudt17 (nudix hydrolase 17)
- Nudt16 (nudix hydrolase 16)
- Dcp2 (decapping mRNA 2)

Shown not to apply (5):
- Nudt16l1 (nudix hydrolase 16 like 1): enables, ISO
- Nudt7 (nudix hydrolase 7): enables, ISO
- Nudt5 (nudix hydrolase 5): enables, ISS; ISO
- Nudt1 (nudix hydrolase 1): enables, ISS; ISO
- Nudt4 (nudix hydrolase 4): enables, ISS; ISO
